Disease: distal arthrogryposis type 1
Species: Danio rerio
Database: Alliance of Genome Resources disease annotations
Description: A distal arthrogryposis characterized by autosomal domiant inheritance of contractures of the distal regions of the hands and feet with no facial involvement or other anomalies.
Identifier: DOID:0111596
Synonyms: AMCD1; DA1; digitotalar dysmorphism; distal arthrogryposis multiplex congenita, type 1; distal arthrogryposis multiplex congenita, type I; hereditary ulnar drift
Parent terms: is a distal arthrogryposis; is a Congenital Foot Deformities; is a Congenital Hand Deformities
Child terms with annotated genes: distal arthrogryposis type 1A (2); distal arthrogryposis type 1B (1); distal arthrogryposis type 1C (2)
Evidence codes: IEA electronic annotation

Associated genes (14):
- myhc4 (myosin heavy chain 4): implicated via orthology, IEA based on Mhc (Dme)
- myh6 (myosin, heavy chain 6, cardiac muscle, alpha): implicated via orthology, IEA based on Mhc (Dme)
- myh7l (myosin heavy chain 7-like): implicated via orthology, IEA based on Mhc (Dme)
- myhz1.1 (myosin, heavy polypeptide 1.1, skeletal muscle): implicated via orthology, IEA based on Mhc (Dme)
- myhb (myosin, heavy chain b): implicated via orthology, IEA based on Mhc (Dme)
- smyhc2 (slow myosin heavy chain 2): implicated via orthology, IEA based on Mhc (Dme)
- myhz1.2 (myosin, heavy polypeptide 1.2, skeletal muscle): implicated via orthology, IEA based on Mhc (Dme)
- myhz2 (myosin, heavy polypeptide 2, fast muscle specific): implicated via orthology, IEA based on Mhc (Dme)
- myh7 (myosin heavy chain 7): implicated via orthology, IEA based on Mhc (Dme)
- smyhc1 (slow myosin heavy chain 1): implicated via orthology, IEA based on Mhc (Dme)
- myhz1.1l (myosin, heavy polypeptide 1.1, like): implicated via orthology, IEA based on Mhc (Dme)
- myhz1.3 (myosin, heavy polypeptide 1.3, skeletal muscle): implicated via orthology, IEA based on Mhc (Dme)
- smyhc3 (slow myosin heavy chain 3): implicated via orthology, IEA based on Mhc (Dme)
- tpm2 (tropomyosin 2 (beta)): implicated via orthology, IEA based on TPM2 (Hsa)

Further genes annotated to more specific terms (3):
mybpc1, mylpfa, mylpfb
